# Lung_Weinmann05_25genes_UpRegulated

Organism: Homo sapiens
Source: GeneSigDB
Tissue: Lung
Study organism: Human
Platform: affy_U133A
Source paper: PMID 15897868, Table2a1

Table 2a. List of the 25 genes with the strongest upregulation after hypoxic selection Absolute signal intensities corresponding to the absolute amount of mRNA expression and relative changes of gene expression levels (regulation factor) are provided (upregulation: positive regulation factor; downregulation: negative regulation factor). Ranking was performed according to the amount of the relative alteration of gene expression among all differentially expressed genes. The regulation factors of all nine pairwise comparisons were analysed by the Mann?Whitney test using SPSS 10.0 statistical software. The standard deviation (s.d.) and the P-values of this calculation are provided in the table. Gene bank numbers were given according to http://www.ncbi.nlm.nih.gov.ezp-prod1.hul.harvard.edu

Genes (19):
- ALDH3A1 (aldehyde dehydrogenase 3 family member A1)
- ANP32A (acidic nuclear phosphoprotein 32 family member A)
- CADM1 (cell adhesion molecule 1)
- COL15A1 (collagen type XV alpha 1 chain)
- CRLF1 (cytokine receptor like factor 1)
- DMD (dystrophin)
- HSPA1B (heat shock protein family A (Hsp70) member 1B)
- ID3 (inhibitor of DNA binding 3)
- IGFBP7 (insulin like growth factor binding protein 7)
- KCNK1 (potassium two pore domain channel subfamily K member 1)
- LPL (lipoprotein lipase)
- MARCKS (myristoylated alanine rich protein kinase C substrate)
- MEST (mesoderm specific transcript)
- NMU (neuromedin U)
- NNMT (nicotinamide N-methyltransferase)
- RGCC (regulator of cell cycle)
- SLC16A3 (solute carrier family 16 member 3)
- TPBG (trophoblast glycoprotein)
- TPM1 (tropomyosin 1)
